# CXCR chemokine receptor binding

Organism: Mus musculus
Source: Gene Ontology annotations
Aspect: molecular function
Evidence codes: IBA biological aspect of ancestor; IEA electronic annotation; ISO sequence orthology

Binding to a chemokine receptor in the CXCR family.

Genes annotated directly (2):
- Cxcl12 (C-X-C motif chemokine ligand 12): enables, IBA; ISO
- Itch (itchy, E3 ubiquitin protein ligase): enables, IEA; ISO

Genes annotated directly: enables, IBA (8):
Ccl27a Ccl28 Cxcl10 Cxcl13 Cxcl15 Cxcl5 Cxcl9 Pf4

Further genes annotated to more specific terms (2):
- Tff2 (trefoil factor 2 (spasmolytic protein 1))
- Cx3cl1 (C-X3-C motif chemokine ligand 1)

Identifier: GO:0045236
Synonyms: alpha chemokine receptor binding
Parent terms: is a chemokine receptor binding
Child terms with annotated genes: interleukin-8 receptor binding (1); CXCR4 chemokine receptor binding (1); CXCR5 chemokine receptor binding (1); CXCR3 chemokine receptor binding (4)
